Organism: Rattus norvegicus
Source: Gene Ontology annotations
Aspect: biological process
Further genes annotated only to more specific terms: 384
Evidence codes: IBA biological aspect of ancestor; IDA direct assay; IEA electronic annotation; IMP mutant phenotype; ISO sequence orthology; ISS sequence or structural similarity; TAS traceable author statement

Genes annotated directly (12):
- Alkbh5 (alkB homolog 5, RNA demethylase): involved in, ISS; IEA; ISO
- App (amyloid beta precursor protein): acts upstream of or within, ISO | involved in, ISS
- Fmr1 (fragile X messenger ribonucleoprotein 1): involved in, TAS PMID:12417734; IEA
- Igf1 (insulin-like growth factor 1): involved in, IMP PMID:15544842
- Mapkapk5 (MAPK activated protein kinase 5): involved in, ISO
- Mettl18 (methyltransferase 18, RPL3 N3(tau)-histidine): involved in, ISS; IBA; ISO
- Pum2 (pumilio RNA-binding family member 2): involved in, IMP PMID:31606248
- Qtman (queuosine-tRNA mannosyltransferase): involved in, IBA; ISO
- Rbm3 (RNA binding motif protein 3): involved in, ISS; IBA; IEA; ISO
- Rbm4b (RNA binding motif protein 4B): involved in, ISS; IEA; ISO
- S100a9 (S100 calcium binding protein A9): involved in, ISO
- Tyms (thymidylate synthetase): involved in, IDA PMID:26315778

Genes annotated directly: acts upstream of or within, ISO (11):
Aco1, Aplp1, Cep112, Dnajc1, Eif2ak1, Ifrd2, Ireb2, Mir1, Paip2, Rpl38, Zfp36l1

Genes annotated directly: involved in, IEA; ISO (7):
Eif2a Foxo3 Gemin5 Nanos3 Nat10 Qtgal Tcof1

Genes annotated directly: involved in, IEA (13):
Aire, Boll, Cpeb2, Cpeb3, Cpeb4, Fxr1, Fxr2, Nanos1, Nanos2, Neurl1, Rbm4, Rpl10, Rps23

Genes annotated directly: involved in, IBA (5):
- Gcn1 (GCN1 activator of EIF2AK4)
- Msi1 (musashi RNA-binding protein 1)
- Mrpl4 (mitochondrial ribosomal protein L4)
- Pum3 (pumilio RNA-binding family member 3)
- Pum3l1 (pumilio RNA-binding family member 3 like 1)

Genes annotated directly: acts upstream of or within, ISO | involved in, IEA (4):
- Cpeb1 (cytoplasmic polyadenylation element binding protein 1)
- LOC100360522 (ribosomal protein P1-like)
- Rplp1 (ribosomal protein lateral stalk subunit P1)
- Rplp1l1 (ribosomal protein lateral stalk subunit P1 like 1)

Genes annotated directly: involved in, ISS; ISO (4):
- Eif4e
- Nolc1 (nucleolar and coiled-body phosphoprotein 1)
- Dus3l (dihydrouridine synthase 3-like)
- Ddx25 (DEAD-box helicase 25)

Shown not to apply (2):
- Pcif1 (phosphorylated CTD interacting factor 1)
- Pkp3 (plakophilin 3): involved in, ISO

GO term: regulation of translation
Any process that modulates the frequency, rate or extent of the chemical reactions and pathways resulting in the formation of proteins by the translation of mRNA or circRNA.
Identifier: GO:0006417
Synonyms: regulation of protein anabolism; regulation of protein biosynthesis; regulation of protein formation; regulation of protein synthesis
Parent terms: is a post-transcriptional regulation of gene expression; is a regulation of protein metabolic process
Regulates: regulates translation
Child terms with annotated genes: regulation of translational initiation (76); regulation of translational elongation (16); regulation of translational termination (7); translational readthrough (8); translational attenuation (1); negative regulation of translation (233); regulation of translation by machinery localization (1); regulation of translation in response to stress (18); positive regulation of translation (160); regulation of mitochondrial translation (23); circadian regulation of translation (2); regulation of translation at synapse (13); regulation of translation involved in cellular response to UV (1); regulation of cytoplasmic translation (47)
